histone H1-4K34 acetyltransferase activity
Gallus gallus, Gene Ontology annotations

Catalysis of the reaction: acetyl-CoA + histone H1-4 L-lysine (position 34) = CoA + histone H1-4 N6-acetyl-L-lysine (position 34).

Identifier: GO:0140187
Parent terms: is a histone H1 acetyltransferase activity
Aspect: molecular function
Evidence codes: IEA electronic annotation

Genes annotated directly (1):
- KAT2A (lysine acetyltransferase 2A): enables, IEA
